Transcription factor: CDX2 (caudal type homeobox 2)
Species: Homo sapiens
Database: ChEA3 tissue library, colon
Content: genes co-expressed with the factor in samples of this tissue

Co-expressed genes (300):
BARHL2, TMEM183AP1, GTF2IP6, CTAG2, RP11-17M15.4, RP11-810K23.10, HOXC12, GOLPH3L, KCNH7, OR2H5P, NF1P7, EPHA8, ENSA, HDC, RP11-810K23.7, LRRC63, SMR3B, SYT9, LRATD2, ASB13, RP11-536C10.20, MED15P1, KRTAP19-3, FAM81A, KNOP1P3,
HSD3BP1, RP11-810K23.9, LA16C-60G3.8, ELAVL2, FNDC3CP, MAGEA6, RPL13AP, NF1P4, CKMT1B, RP11-1021O19.2, TTC38, USP30, CTC-235G5.2, RP11-536C10.9, HOXC11, AL022345.7, FAM47DP, TMC4, PRR15, GLP1R, LMX1A, KRT37, CTC-412M14.6, NXPH1, NGEF,
GPC4, RBM11, WIF1, ADH1C, ETHE1, C6orf136, COXFA4L3, ST6GALNAC4P1, AK4P5, AC003958.1, KRT41P, MAGEA13P, RIMS4, ITM2C, CBLC, FXYD6P2, NDUFA10, MTCO2P16, PRSS8, ENTPD5, RPS15AP36, MTATP6P16, FUT6, ISX, AC009014.3,
MOGAT2, ACO2, CA12, CRYL1, NXPE4, DHRS11, ZBTB7C, SPMIP4, PIP5K1B, CASP6, CPTP, AIFM3, MPST, SCAMP2, TUB, KLC4, PHGR1, MAGEA12, HNF1B, APH1A, COA3, NDUFS2, LIX1, ANO7, ALDH2,
FXYD3, FAM3D, PPP1R14D, AC017079.3, RP11-501C14.7, OR7M1P, NEU4, SELENBP1, MANSC4, AP3S2, DSG1, CES3, MIR1199, COX5A, HDGFL1, ALAD, GPR160, ATP5F1C, RP11-536C10.15, RPLP0P1, HADH, OR2H2, VN1R71P, GPR15LG, HSD11B2,
IL17RE, PODXL2, ABRACL, CPT2, RP11-326L17.1, SUCLG1, TENM2, GATA6, PGAP3, PWWP2B, DBNDD2, ZG16, PGM1, PGCKA1, COQ9, SPHK2, ECSIT, TST, SNORC, FH, BLOC1S1, GORASP1, ARF3, RP11-496I2.7, ANKS4B,
HSBP1L1, LRRN3, PRR15L, SSTR4, RDH5, RP11-325P15.1, PRR13, COX5B, GAPDHP22, BDH1, NIPSNAP3A, TRIM3, ACADM, BNIP3P17, ADTRP, DPY19L2P5, TSPAN1, HOXD1, YBX2, PRKAB1, FCGRT, OSBPL7, LA16C-4G1.4, RP11-395L14.13, TARS2,
HOXA3, NUDT11, ASL, PLEKHJ1, IFIT1P1, DDT, VGLL4, ADCY1, PROM2, MOCS1, TMEM98, CWH43, DQX1, ABHD11, GPR39, MCRIP2, B3GNT8, PRPF3, TMEM125, PIGZ, TPRN, MMP28, INPP5J, C9orf152, PDLIM1,
TRIM14, FUT3, TUBB8P4, PPDPF, MS4A12, SLC39A5, KLF5, CEACAM7, VAX1, SLAIN1, INAVA, C1orf105, ATOH1, PPP1R16A, ATPAF1, MAP2K6, C8orf82, NDUFS3, OVOL2, FAM234A, PPCS, OTOP2, TMEM171, PKIB, NIPAL1,
PCDH19, CEBPA, VWA5A, STAP2, PPP1R1B, SRI, VDR, ZNF575, CMBL, SPACA1, TMEM54, SLC35A4, SQOR, COL26A1, GPR35, CRB3, NHSL1, TMEM72, CLDN3, ATP5MC1, CU104787.1, PPFIBP2, AJM1, SMAP1, AGR3,
MRPL34, LDHD, CAPN13, BICDL2, PRRG2, ZCCHC10, CLCN2, ENTPD8, TJP3, TUSC1, ACADS, BCL2L14, SMIM19, FOXG1, TTLL6, SLC51B, PLPP6, CC2D1A, ZDHHC12, NXPE1, HMGCL, NSUN7, DECR1, EPN3, C20orf96,
SUCLG2, SH2B1, MPI, CNPPD1, COX7A2P1, BCAS1, AVPI1, RP11-703I16.2, FHIP1B, NDUFB10, DACH1, GPT, ATP23, LRRC31, TMEM183A, TMEM82, CNKSR1, ELF3, CTD-2008P7.5, WDR38, PLPBP, LA16C-60G3.5, PPM1E, B3GNT6, CCL15-CCL14
